Phenotype: increased meiotic DNA double-strand break formation near existing double-strand break
Species: Schizosaccharomyces pombe
Database: PomBase single-locus phenotype annotations
Description: A cellular process phenotype in which the frequency at which two double-strand breaks (DSBs) form close to each other during meiosis I is increased.
Identifier: FYPO:0007237
Synonyms: decreased distance between meiotic DSBs; decreased DSB interference
Parent terms: is a abnormal meiotic DNA double-strand break formation

Genes whose perturbation gives this phenotype (1):
- tel1 (ATM checkpoint kinase): tel1delta (deletion, gel electrophoresis) PMID:30217891
